Organism: Mus musculus
Source: Gene Ontology annotations
Aspect: biological process
Evidence codes: IBA biological aspect of ancestor; IDA direct assay; IEA electronic annotation; IGI genetic interaction; IMP mutant phenotype; ISO sequence orthology; ISS sequence or structural similarity

Genes annotated directly (34):
- Alcam (activated leukocyte cell adhesion molecule): involved in, ISS
- Aurka (aurora kinase A): acts upstream of or within, IGI with Tpx2 (occurs in neuron; occurs in dorsal root ganglion) PMID:19668197; IGI with Ndel1 (occurs in neuron; occurs in dorsal root ganglion) PMID:19668197; IGI with Prkcz (occurs in neuron; occurs in dorsal root ganglion) PMID:19668197
- Bsg (basigin): involved in, IMP PMID:37158588
- Cpne1 (copine I): involved in, ISS; ISO
- Ctnnb1 (catenin beta 1): involved in, ISS; IEA; ISO
- Ddr1 (discoidin domain receptor family, member 1): acts upstream of or within, IMP PMID:10970885
- Eif2ak4 (eukaryotic translation initiation factor 2 alpha kinase 4): involved in, IMP PMID:23447528
- Emx1 (empty spiracles homeobox 1): acts upstream of or within, IGI with Usp9x PMID:23861879
- Flrt1 (fibronectin leucine rich transmembrane protein 1): involved in, IMP PMID:20421966
- Flrt3 (fibronectin leucine rich transmembrane protein 3): involved in, ISS; ISO; IEA
- Garem2 (GRB2 associated regulator of MAPK1 subtype 2): acts upstream of or within, IMP PMID:31718706
- Impact (impact, RWD domain protein): involved in, IMP PMID:23447528
- Jade2 (jade family PHD finger 2): acts upstream of or within, IGI with Kdm1a PMID:25018020
- Kdm1a (lysine (K)-specific demethylase 1A): acts upstream of or within, IGI with Jade2 PMID:25018020; IMP PMID:25018020
- Ndel1 (nudE neurodevelopment protein 1 like 1): acts upstream of or within, IGI with Tpx2 (occurs in neuron; occurs in dorsal root ganglion) PMID:19668197; IGI with Aurka (occurs in neuron; occurs in dorsal root ganglion) PMID:19668197; IGI with Prkcz (occurs in neuron; occurs in dorsal root ganglion) PMID:19668197
- Nrn1 (neuritin 1): acts upstream of or within, IDA PMID:18265009 | involved in, IBA
- Nrn1l (neuritin 1-like): acts upstream of or within, IDA PMID:18265009 | involved in, IBA
- Pak6 (p21 (RAC1) activated kinase 6): acts upstream of or within, IMP (occurs in interneuron; occurs in medial preoptic area) PMID:29117290
- Plxna1 (plexin A1): acts upstream of or within, IGI with Sema5b (occurs in retina) PMID:21835343; IGI with Plxna3 (occurs in retina) PMID:21835343
- Plxna3 (plexin A3): acts upstream of or within, IGI with Sema5b (occurs in retina) PMID:21835343; IGI with Plxna1 (occurs in retina) PMID:21835343
- Postn (periostin, osteoblast specific factor): involved in, ISO; IEA
- Prickle1 (prickle planar cell polarity protein 1): involved in, IMP PMID:28837644
- Prkcz (protein kinase C, zeta): acts upstream of or within, IGI with Tpx2 (occurs in neuron; occurs in dorsal root ganglion) PMID:19668197; IGI with Ndel1 (occurs in neuron; occurs in dorsal root ganglion) PMID:19668197; IGI with Aurka (occurs in neuron; occurs in dorsal root ganglion) PMID:19668197
- S100b (S100 protein, beta polypeptide, neural): involved in, IDA PMID:2592414
- Sema5a (sema domain, seven thrombospondin repeats (type 1 and type 1-like), transmembrane domain (TM) and short cytoplasmic domain, (semaphorin) 5A): acts upstream of or within, IDA (occurs in retina) PMID:21835343; IGI with Plxna3 (occurs in retina) PMID:21835343; IGI with Plxna1 (occurs in retina) PMID:21835343
- Sema5b (sema domain, seven thrombospondin repeats (type 1 and type 1-like), transmembrane domain (TM) and short cytoplasmic domain, (semaphorin) 5B): acts upstream of or within, IDA (occurs in retina) PMID:21835343; IGI with Plxna3 (occurs in retina) PMID:21835343; IGI with Plxna1 (occurs in retina) PMID:21835343
- Slc39a12 (solute carrier family 39 (zinc transporter), member 12): involved in, ISS
- Slitrk1 (SLIT and NTRK-like family, member 1): acts upstream of or within, IMP PMID:36085162
- Snx32 (sorting nexin 32): involved in, IMP PMID:37158588
- Spag6l (sperm associated antigen 6-like): acts upstream of or within, IMP (occurs in spiral ganglion neuron) PMID:28819108
- St8sia2 (ST8 alpha-N-acetyl-neuraminide alpha-2,8-sialyltransferase 2): involved in, ISO; IEA
- Tnn (tenascin N): involved in, IDA PMID:12812753; IBA
- Tsc22d4 (Tsc22 domain family, member 4): involved in, IMP PMID:20878296
- Usp9x (ubiquitin specific peptidase 9, X chromosome): acts upstream of or within, IGI with Emx1 PMID:23861879

Genes annotated directly: involved in, ISO (10):
- Adcy10 (adenylate cyclase 10)
- Bcan (brevican)
- Bdnf (brain derived neurotrophic factor)
- Csf1r (colony stimulating factor 1 receptor)
- Iqgap1 (IQ motif containing GTPase activating protein 1)
- Itga4 (integrin alpha 4)
- Robo1 (roundabout guidance receptor 1)
- Sdc3 (syndecan 3)
- Slit2 (slit guidance ligand 2)
- Tiam1 (T cell lymphoma invasion and metastasis 1)

Further genes annotated to more specific terms (46):
Auts2, C9orf72, Ccdc134, Cdkl3, Clstn3, Cttn, Cyfip1, Cyfip2, Dclk1, Dcx, Dvl1, Edn1, Edn2, Edn3, Ednra, Itgb1, Lamb2, Lhx2, Llph, Map1b, Mapt, Mir124a-1, Mir124a-2, Ndn, Nlgn3,
Nrp1, Nrp2, Pou4f2, Pou4f3, Raph1, Sema3a, Sema3f, Sema7a, Sh3gl2, Slc9a6, Slit1, Slit3, Smo, Spg11, Ssna1, Stk11, Tmem108, Ulk1, Ulk2, Vcl, Wasf1

GO term: neuron projection extension
Long distance growth of a single neuron projection involved in cellular development. A neuron projection is a prolongation or process extending from a nerve cell, e.g. an axon or dendrite.
Identifier: GO:1990138
Synonyms: neuron process extension; neuron protrusion extension; neuronal cell projection extension
Parent terms: is a developmental cell growth; is a developmental growth involved in morphogenesis; part of neuron projection morphogenesis
Child terms with annotated genes: axon extension (43); dendrite extension (12); sympathetic neuron projection extension (6)
